alphaspectrin
Homo sapiens, Harmonizome dataset GeneRIF Biological Term Annotations

Set type: biological term
Association: gene-biological term associations from literature-supported statements describing functions of genes
Measurement: association by literature curation

Genes (7):
EPB41 GATA1 NFE2 SPTA1 SPTAN1 SPTB SPTBN1
